PINK1 (PTEN induced kinase 1)
Homo sapiens, KEA3, HIPPIE library

Content: binding partners from HIPPIE

Interacting proteins (65):
IRS4 KIF11 VIM MAPKAP1 BCL2L1 ERLIN1 PARK7 MAP3K7 RHOT2 HSH2D MAP1LC3B SAMM50 TIMM23 SENP8 RHOT1 MFN2 AKT1 HSP90AA1 CDC37 PSMC6 TOMM22 STAT3 BAG5 HSPA4 TOLLIP
MAP1B NAE1 TGM2 TUBA1A APPL2 IRAK1 SNCA PSMD1 RB1CC1 HSP90AB1 PSMD2 TRAP1 COPS8 HSD17B10 IMMT EED TOMM40 SARM1 PINK1 MAP1LC3A TOMM70 SNCAIP TRAF6 SOCS4 DNM1L
BNIP3 UBE2M PARL MCL1 RICTOR TOMM20 BAG2 PTEN HTRA2 MARK2 PRKDC NEDD8 CRLS1 PGAM5 FBXO7
